Gene list: PDIK1L IDG kinase ARCHS4 coexpression
Species: Homo sapiens
Database: Enrichr library ARCHS4 IDG Coexp
Set type: genes whose expression correlates most with the named gene across public RNA-seq samples
Resource: http://amp.pharm.mssm.edu/archs4

Genes (299):
AASDHPPT, ABHD10, AC011290.5, AC021876.4, AC022153.1, AC026248.1, AC118758.1, ACTL6B, ACTR6, ADAM18, ADD2, ADGRB3, AL138706.1, AL354822.1, AMZ2P1, ANKRD34A, ANKRD46, APC, ARID4A, ARL8B, ATAD1, ATAT1, BAG5, BCLAF1, BMAL1,
BRAF, BRWD1, BTF3L4, C18orf32, CACYBPP1, CALM2, CCDC148, CCDC90B, CCNJ, CDK19, CDRT4, CEP15, CEP295NL, CEP95, CFAP97, CGGBP1, CH17-472G23.1, CHORDC1, CHRFAM7A, CRMP1, CSNK1G3, CTC-359D24.3, CXADR, DCLK3, DDHD1,
DDX5, DENND5B, DENR, DLX1, DLX2, DNHD1, DNM1L, DPYSL2, EID1, EIF5A2P1, ENPP7P14, EPHA3, EPHA5, EPM2AIP1, ERI2, ETV1, EXOC5, FAM168A, FAM27B, FAM90A2P, FBXO21, FEZ1, FNBP1L, FRG2, FRYL,
FSD1L, FXYD6, FZD3, GABARAPL2, GAD1, GAS2L3, GCM2, GDAP1, GET1, GLRA3, GMCL1, GNG2, GRIA4, GSTA4, HAUS6, HDAC2, HMBOX1, HMGB3P17, HSDL1, HSF2, HSPA13, ICE2, IGLL3P, IL1RAPL1, INSYN2A,
JPT1, KCTD20, KHDC1, KLF7P1, KLHL7, KLHL8, KLHL9, KRT8P43, LARS1, LCORL, LIN7B, LIN7C, LINC00265-2P, LNPK, LRP8, LYARP1, MACROH2A2, MAGEE1, MAP10, MAP2, MAPK8, MARCHF6, MBTD1, MED31, MLLT11,
MMGT1, MN1, MOB4, MORF4L1, MRFAP1L1, MSRA, MTND2P26, MYEF2, NADK2, NAP1L3, NDUFA5, NLGN4X, NOL4, NPM1P6, NRCAM, NREP, NRIP1, NXPH1, OR4A14P, PABIR1, PARP2, PCDHB2, PCDHB3, PCNX4, PDS5B,
PFN2, PGAP1, PHIP, PHKB, PJA1, PKIA, PLAGL1, PMS2P3, PNMA1, POLK, POLR2D, PPIP5K2, PRIMPOL, PRMT9, PSPHP1, PXYLP1, RAB1A, RAB2A, RAD17, RAP2C, RBM18, REDIC1, REEP1, REV3L, RFK,
RFTN1P1, RIMOC1, RND3, RNGTT, RO60, RP11-1017G21.3, RP11-1415C14.3, RP11-1415C14.4, RP11-173A8.2, RP11-17M15.2, RP11-203I2.2, RP11-208G20.2, RP11-357G3.2, RP11-460N11.2, RP11-526D8.11, RP11-79D8.2, RP11-9J18.1, RP3-395C13.1, RP4-673D20.3, RP4-758J24.4, RPL30P13, RPS4XP5, RRN3, RSPRY1, RTN1,
RTN3, RUFY2, SCG3, SCOC, SCUBE1, SEL1L3, SELENOT, SERINC1, SESTD1, SEZ6, SH3BGRL2, SHLD2, SIKE1, SLC16A14, SLC18A1, SLC22A25, SLC9C2, SMAD5, SMN2, SNAP91, SORBS2, SOX4, SP4, SP9, SPATA12,
SRGAP1, SRP9, SS18L1, SSBP2, SSR1, ST6GAL2, ST8SIA2, STMN1, SUB1, SUPT20H, SYBU, TAFA2, TARBP1, TBCEL, TCF4, TENM4, TERF2IP, TFAP2D, TIAM2, TMCC1, TMEM185A, TMEM254, TOGARAM1, TPGS2, TRAPPC11,
TRIM2, TRO, TUBA1A, TUBB2A, TUBB2B, TUBB2BP1, TXNRD3, UBE2D3, UBE2V2, UFM1, UNC5D, UQCC6, URI1, USP34, VAPA, VBP1, VCPIP1, VDAC1P4, VN1R85P, VRK2, VSTM2A, VWC2, WDR36, WDR47, WSB1,
YWHAQ, ZBTB41, ZDHHC13, ZEB1, ZFP69B, ZMYM3, ZNF138, ZNF24, ZNF253, ZNF254, ZNF337, ZNF355P, ZNF429, ZNF454, ZNF479, ZNF521, ZNF559-ZNF177, ZNF69, ZNF718, ZNF804A, ZNF829, ZNF91, ZSCAN12, ZSCAN30
